Organism: Mus musculus
Source: TFLink, small- and large-scale evidence

Targets (8):
- Ccdc117 (coiled-coil domain containing 117)
- Cdk11b (cyclin dependent kinase 11B)
- Esm1 (endothelial cell-specific molecule 1)
- Gm21738
- Mtr (5-methyltetrahydrofolate-homocysteine methyltransferase)
- Or5m11 (olfactory receptor family 5 subfamily M member 11)
- Pgk1 (phosphoglycerate kinase 1)
- Tal1 (T cell acute lymphocytic leukemia 1)

Transcription factor: Hhex (hematopoietically expressed homeobox)
